# chemokine (C-X-C motif) ligand 12 signaling pathway

Organism: Homo sapiens
Source: miEAA, miRPathDB GO Biological process mature

microRNAs (2):
- hsa-miR-126-3p
- hsa-miR-146a-5p
